PRSS1 (Homo sapiens): relations recorded in MSigDB transcription factor motif sets

PRSS1 has its expression controlled by GATA1; TCF3.